Relations of Homo sapiens PRSS8 in curated interaction databases, through Pathway Commons

PRSS8 interacts with AGK (BioGRID) [PMID 33961781]; AHCY (IntAct) [PMID 28877994]; ALDH3B1 (BioGRID) [PMID 33961781]; ANLN (BioGRID) [PMID 33961781]; ATF2 (BIND) [PMID 15546613]; ATF7IP (BIND/IntAct/HPRD) [PMID 15231748]; B3GALT4 (BioGRID) [PMID 33961781]; BAG1 (BioGRID) [PMID 34428256]; BRINP2 (BioGRID) [PMID 33961781]; CFC1 (BioGRID) [PMID 33961781]; CLEC2B (BioGRID) [PMID 33961781]; CTAG1A (BioGRID) [PMID 33961781]; CTAG1B (BioGRID) [PMID 33961781]; CTTN (IntAct) [PMID 28877994]; DCP2 (BioGRID) [PMID 33961781]; DYNLT4 (BioGRID) [PMID 33961781]; E2F4 (BIND) [PMID 11799067, 15525513, 15782160]; EDN3 (BioGRID) [PMID 33961781]; EFNA2 (BioGRID) [PMID 33961781]; ERF (BioGRID) [PMID 33961781]; ESR1 (BIND/IntAct/BioGRID) [PMID 15345050, 31527615]; ESR2 (BioGRID) [PMID 29509190]; FNDC5 (BioGRID) [PMID 33961781]; FURIN (BioGRID) [PMID 33961781]; GDF11 (BioGRID) [PMID 33961781].
PRSS8 interacts with GPAA1 (BioGRID) [PMID 33961781]; GPR182 (BioGRID) [PMID 33961781]; GTF2H4 (BioGRID) [PMID 33961781]; GZMH (BioGRID) [PMID 33961781]; H3-4 (BIND) [PMID 16025112]; HYAL1 (BioGRID) [PMID 33961781]; HYAL2 (BioGRID) [PMID 33961781]; IARS1 (BioGRID) [PMID 33961781]; IL27RA (BioGRID) [PMID 33961781]; JUN (BIND) [PMID 15546613]; KLHL15 (BioGRID) [PMID 33961781]; KLK15 (BioGRID) [PMID 33961781]; KLK5 (BioGRID) [PMID 33961781]; KLRG2 (BioGRID) [PMID 33961781]; LAMP3 (BioGRID) [PMID 33961781]; LEAP2 (BioGRID) [PMID 33961781]; LYZL2 (BioGRID) [PMID 33961781]; MAD2L1 (BioGRID) [PMID 33961781]; MICA (BioGRID) [PMID 33961781]; NAPA (IntAct) [PMID 28877994]; NAPG (IntAct) [PMID 28877994]; NDUFB3 (BioGRID) [PMID 33961781]; PHGDH (IntAct) [PMID 28877994]; PIGU (BioGRID) [PMID 33961781]; PLEKHA7 (IntAct) [PMID 28877994].
PRSS8 interacts with POLR2A (BIND) [PMID 15899964]; PRTN3 (BioGRID) [PMID 33961781]; QTRT1 (BioGRID) [PMID 33961781]; RAMP3 (BioGRID) [PMID 33961781]; RBL2 (BIND) [PMID 15525513]; RBM14 (BioGRID) [PMID 33961781]; RPN1 (IntAct) [PMID 28877994]; RPRD1B (IntAct) [PMID 28877994]; RPS27 (BioGRID) [PMID 33961781]; RPSA (IntAct) [PMID 28877994]; RRBP1 (IntAct) [PMID 28877994]; RSPRY1 (IntAct) [PMID 28877994]; SAFB (IntAct) [PMID 28877994]; SDC4 (IntAct) [PMID 28877994]; SEC13 (IntAct) [PMID 28877994]; SEC23A (IntAct) [PMID 28877994]; SEC23B (IntAct) [PMID 28877994]; SEC24C (IntAct) [PMID 28877994]; SEH1L (IntAct) [PMID 28877994]; SEMA7A (IntAct) [PMID 28877994]; SEPHS1 (IntAct) [PMID 28877994]; SEPTIN2 (IntAct) [PMID 28877994]; SEPTIN7 (IntAct) [PMID 28877994]; SERPINH1 (IntAct) [PMID 28877994]; SET (IntAct) [PMID 28877994].
PRSS8 interacts with SETD1A (IntAct) [PMID 28877994]; SF1 (IntAct) [PMID 28877994]; SFPQ (IntAct) [PMID 28877994]; SFTPC (BioGRID) [PMID 33961781]; SGCA (BioGRID) [PMID 33961781]; SGF29 (IntAct) [PMID 28877994]; SGTA (IntAct) [PMID 28877994]; SH3GL1 (IntAct) [PMID 28877994]; SH3KBP1 (IntAct) [PMID 28877994]; SHKBP1 (IntAct) [PMID 28877994]; SIPA1L3 (IntAct) [PMID 28877994]; SLBP (IntAct) [PMID 28877994]; SLC13A1 (BioGRID) [PMID 18407958]; SLC25A30 (BioGRID) [PMID 33961781]; SLC25A6 (BioGRID) [PMID 33961781]; SMN1 (IntAct) [PMID 28877994]; SMN2 (IntAct) [PMID 28877994]; SMTN (IntAct) [PMID 28877994]; SNRNP70 (IntAct) [PMID 28877994]; SNW1 (IntAct) [PMID 28877994]; SNX9 (IntAct) [PMID 28877994]; SORBS1 (IntAct) [PMID 28877994]; SORBS2 (IntAct) [PMID 28877994]; SP1 (BIND) [PMID 3040262]; SPINT1 (IntAct) [PMID 28877994].
PRSS8 interacts with SPINT2 (BioGRID) [PMID 33961781]; SPTAN1 (IntAct) [PMID 28877994]; SPTBN1 (IntAct) [PMID 28877994]; SQSTM1 (IntAct) [PMID 28877994]; SRC (IntAct) [PMID 28877994]; SRRM2 (IntAct) [PMID 28877994]; SRRT (IntAct) [PMID 28877994]; SSR1 (IntAct) [PMID 28877994]; SSUH2 (BioGRID) [PMID 33961781]; STOML2 (IntAct) [PMID 28877994]; STON2 (IntAct) [PMID 28877994]; TAF1 (BIND) [PMID 15899964, 15988478]; TEX101 (IntAct/BioGRID) [PMID 30097533]; TFAP2A (BIND) [PMID 3040262]; TREML1 (BioGRID) [PMID 33961781]; TUBA1B (BioGRID) [PMID 33961781]; TUBB4A (BioGRID) [PMID 33961781]; UPK2 (BioGRID) [PMID 33961781]; VSIG4 (BioGRID) [PMID 33961781]; YBX1 (BIND) [PMID 15750632]; ZEB1 (BIND) [PMID 15674322].